Idiopathic Generalized Epilepsy 15
Homo sapiens, Rat Genome Database disease ontology annotations

An idiopathic generalized epilepsy that has material basis in heterozygous mutation in the RORB on chromosome 9q21.13.

Identifier: DOID:9009307
Synonyms: EIG15; RORB-RELATED CONDITION
Parent terms: is a Idiopathic Generalized Epilepsy
Evidence codes: IAGP association of genotype and phenotype

Genes annotated directly (1):
- RORB (RAR related orphan receptor B): IAGP from ClinVar; IAGP from ClinVar PMID:16199547; IAGP from ClinVar PMID:25356972; 2 more | susceptibility, IAGP from OMIM
